Transcription factor: GLIS3 (GLIS family zinc finger 3)
Species: Homo sapiens
Database: ChEA3 tissue library, adipose
Content: genes co-expressed with the factor in samples of this tissue

Co-expressed genes (300):
KDM5B, LRRC8E, POLR3D, SGMS2, MAP1A, PCDHGA11, NCS1, PANX1, SCN8A, MINAR1, UCK2, S1PR2, PRKCA, TXLNA, ELOVL4, URB1, DPP4, ZNF516, PCDHGB5, FBXW8, CLIP2, ZBED4, PLIN3, GFPT2, HYCC1,
IGF2BP2, UGDH, PCDHGB4, TSPAN5, KDM1A, P3H1, TRAM2, SH3PXD2B, POPDC3, AEN, FKBP10, ZNF286A, PFKM, AK5, PTK7, BEND6, MEIS3, EMC1, NEK10, EVC, GTF3C1, P4HA2, RIN1, MTCL1, MMP14,
NAV2, NUDT11, MYO1E, TNFRSF10B, PDIA5, HOMER1, ATP8B2, EID3, ZNF497, CHEK1, GPSM1, B3GNT9, TASOR2, SEC31A, FAP, COL7A1, HIF1A, HHIPL1, SLC2A10, SEC24D, GALNT2, TMEM39A, GTF3C4, RAB11FIP5, KIAA1549L,
RALGPS2, ENTPD7, TMED3, SHC3, FLNC, BASP1, P3H3, SLC35F5, FRMD5, TRAF7, FAM216A, TLCD3A, CLDN11, PPAT, THG1L, JAM3, CENPBD2P, FN1, SCRN1, SPTY2D1, SLC35F2, SLC4A7, ALDH18A1, DDX31, IL36R,
ZNF668, CPT1C, YEATS2, PDCD11, SACK1G, ARSJ, EVC2, NF2, DHX37, ZNF8-ERVK3-1, RUNX2, CDK14, COL6A3, RP11-598P20.3, ZNF526, LPAR1, TRIM32, IPO4, RRP12, FHOD3, HEPH, LRRC59, POLH, KIF3C, GNB1L,
ZNF425, EMILIN1, ZNF749, NCDN, LRRC41, SYNJ2, SAP30, KIAA0513, MTHFD1L, USP46, NIPSNAP1, TPST1, IKBIP, TRAF4, COPG1, HS6ST1, OSBPL3, DLG5, ASAP3, SH3BP4, LIMK1, MTHFD2, CHPF2, RPL4P6, CERCAM,
DYRK3, ASB6, TIGD5, KCTD17, VDR, ADAM10, TPM4, DDOST, EPS8L2, FAS, PDGFRA, TCP11L1, SLC44A1, BNC2, PIP5K1A, TBC1D19, CHSY1, NT5DC2, RPS11P5, TIPE3, CACNA1C, LMAN1, ULBP3, VEPH1, SNAI2,
HDLBP, NCR3LG1, MMP2, CCDC78, UTP25, SEPTIN9, TMEM263, ZNF215, RCN1, ZNF805, CKAP4, ANPEP, XYLT1, ZSCAN23, TENT5A, MOCS3, HAGHL, ITGA5, MSANTD3, SPRING1, TENM3, ELK1, LAMA1, SEC61A1, CCDC8,
GSR, PLXNA1, CBARP, WEE1, VASN, RBM12, BCAT1, RAI14, PAPPA, SLC7A1, FERMT1, LAYN, TP53RK, PRKCE, WIPI1, POLR3A, PCOLCE, PCDHGA12, DPY19L1, RIPOR3, AMPD2, CBX6, IER5L, DCAF13, FAM86JP,
TMEFF1, TLCD5, SERPINH1, MEAK7, TRPV4, MOCOS, KTI12, SNX32, SLC39A14, EEF2, RPL22L1, FEZ1, FBXL19, MRC2, SLC13A3, NIBAN2, GCN1, ASCC3, CTD-3138B18.4, MYOF, MAGED4B, NCAM2, MFAP2, PRR16, NAB2,
DEPDC7, ACTL10, NFIL3, CSMD2, CPNE7, GMPS, FOXK2, SHMT2, DLG4, SLC6A15, CTB-75G16.1, NACC1, IFNWP19, P4HA1, HEATR1, NEK6, RPS19, AP2A1, WASF1, ALPK2, C8orf88, AL109923.1, SLC9D1, HMGXB3, SPOCK1,
ARMC9, PAMR1, P3H4, SF3B3, COL5A1, CEND1, SLFNL1, MAN2A1, TMEM217, RECK, ARSB, HMGA2, ABL1, NSFP1, RPS2, CD109, KLHL11, QPCT, PDLIM4, COL5A2, CASTOR2, RAB34, RP13-39P12.2, IL1RAP, RCN3
